# trochlear nerve formation

Organism: Mus musculus
Source: Gene Ontology annotations
Aspect: biological process
Evidence codes: IMP mutant phenotype

The process that gives rise to the trochlear nerve. This process pertains to the initial formation of a structure from unspecified parts. The trochlear nerve is a motor nerve and is the only cranial nerve to exit the brain dorsally. The trochlear nerve innervates the superior oblique muscle.

Genes annotated directly (1):
- Phox2a (paired-like homeobox 2a): involved in, IMP PMID:9374403

Identifier: GO:0021642
Parent terms: is a cranial nerve formation; part of trochlear nerve morphogenesis
